GO term: proton-transporting V-type ATPase, V1 domain
Species: Canis lupus familiaris
Database: Gene Ontology annotations
Description: A protein complex that forms part of a proton-transporting V-type ATPase and catalyzes ATP hydrolysis. The V1 complex consists of: (1) a globular headpiece with three alternating copies of subunits A and B that form a ring, (2) a central rotational stalk composed of single copies of subunits D and F, and (3) a peripheral stalk made of subunits C, E, G and H. Subunits A and B mediate the hydrolysis of ATP at three reaction sites associated with subunit A.
Identifier: GO:0033180
Parent terms: is a proton-transporting two-sector ATPase complex, catalytic domain; part of proton-transporting V-type ATPase complex
Child terms with annotated genes: vacuolar proton-transporting V-type ATPase, V1 domain (13)
Aspect: cellular component
Evidence codes: IEA electronic annotation

Genes annotated directly: part of, IEA (6):
ATP6V1B1 ATP6V1C1 ATP6V1A ATP6V1B2 ATP6V1F ATP6V1C2

Further genes annotated to more specific terms (9):
- ATP6V1E1 (ATPase H+ transporting V1 subunit E1)
- ATP6V1H (ATPase H+ transporting V1 subunit H)
- A0A8I3NAN5
- ATP6V1G3 (ATPase H+ transporting V1 subunit G3)
- A0A8I3PF02
- ATP6V1E2 (ATPase H+ transporting V1 subunit E2)
- ATP6V1G1 (ATPase H+ transporting V1 subunit G1)
- A0A8I3N6N7
- ATP6V1G2 (ATPase H+ transporting V1 subunit G2)
